Organism: Mus musculus
Source: miEAA, Cellular miRNAome Highly expressed mature

microRNAs (8):
mmu-let-7c-5p mmu-miR-16-5p mmu-miR-181a-5p mmu-miR-26a-5p mmu-let-7f-5p mmu-miR-92a-3p mmu-miR-181b-5p mmu-miR-191-5p

microRNA set: Highly expressed in Thymocyte CD34
